Organism: Homo sapiens
Source: Harmonizome dataset GeneSigDB Published Gene Signatures
Set type: PubMedID
Association: gene-PubMedID associations by PubMedID of publication reporting gene signature
Measurement: association by data aggregation

Genes (74):
- TES (testin LIM domain protein)
- GPNMB (glycoprotein nmb)
- EGR3 (early growth response 3)
- CTDP1 (CTD phosphatase 1)
- GPD2 (glycerol-3-phosphate dehydrogenase 2)
- MFAP4 (microfibril associated protein 4)
- COL1A2 (collagen type I alpha 2 chain)
- FGFRL1 (fibroblast growth factor receptor like 1)
- PLXNB1 (plexin B1)
- VMP1 (vacuole membrane protein 1)
- SHC1 (SHC adaptor protein 1)
- RABGAP1 (RAB GTPase activating protein 1)
- UBE3A (ubiquitin protein ligase E3A)
- DSP (desmoplakin)
- CDK16 (cyclin dependent kinase 16)
- ANXA1 (annexin A1)
- RABL2B (RAB, member of RAS oncogene family like 2B)
- ANAPC1 (anaphase promoting complex subunit 1)
- WTIP (WT1 interacting protein)
- PIPOX (pipecolic acid and sarcosine oxidase)
- GPC5 (glypican 5)
- GULP1 (GULP PTB domain containing engulfment adaptor 1)
- CTBS (chitobiase)
- CIAO1 (cytosolic iron-sulfur assembly component 1)
- SNRNP70 (small nuclear ribonucleoprotein U1 subunit 70)
- RDH10 (retinol dehydrogenase 10)
- TFAP2A (transcription factor AP-2 alpha)
- ZMYM4 (zinc finger MYM-type containing 4)
- H2AC6 (H2A clustered histone 6)
- FSTL5 (follistatin like 5)
- KRT74 (keratin 74)
- CENPN (centromere protein N)
- ZCCHC8 (zinc finger CCHC-type containing 8)
- OR51E2 (olfactory receptor family 51 subfamily E member 2)
- PHB2 (prohibitin 2)
- FLII (FLII actin remodeling protein)
- TRMT2B (tRNA methyltransferase 2B)
- NDUFA10 (NADH:ubiquinone oxidoreductase subunit A10)
- MET (MET proto-oncogene, receptor tyrosine kinase)
- PTGES2 (prostaglandin E synthase 2)
- SMC2 (structural maintenance of chromosomes 2)
- PDK4 (pyruvate dehydrogenase kinase 4)
- STK16 (serine/threonine kinase 16)
- FBLN5 (fibulin 5)
- PFKP (phosphofructokinase, platelet)
- CRISP2 (cysteine rich secretory protein 2)
- TMED5 (transmembrane p24 trafficking protein 5)
- ARFGEF1 (ARF guanine nucleotide exchange factor 1)
- PHYHIPL (phytanoyl-CoA 2-hydroxylase interacting protein like)
- GFI1 (growth factor independent 1 transcriptional repressor)
- POFUT2 (protein O-fucosyltransferase 2)
- ABHD6 (abhydrolase domain containing 6, acylglycerol lipase)
- TRIM27 (tripartite motif containing 27)
- SLAMF9 (SLAM family member 9)
- UBE2D3 (ubiquitin conjugating enzyme E2 D3)
- SPTAN1 (spectrin alpha, non-erythrocytic 1)
- DPPA4 (developmental pluripotency associated 4)
- RND2 (Rho family GTPase 2)
- KRT1 (keratin 1)
- NFS1 (NFS1 cysteine desulfurase)
- SLC36A1 (solute carrier family 36 member 1)
- FBXO3 (F-box protein 3)
- CDH18 (cadherin 18)
- FRMD4A (FERM domain containing 4A)
- PTPDC1 (protein tyrosine phosphatase domain containing 1)
- ELF3 (E74 like ETS transcription factor 3)
- CLCN3 (Cl-/H+ antiporter 3)
- PDGFRA (platelet derived growth factor receptor alpha)
- SLC2A2 (solute carrier family 2 member 2)
- MAST2 (microtubule associated serine/threonine kinase 2)
- LGALS13 (galectin 13)
- SBNO1 (strawberry notch homolog 1)
- KRT8 (keratin 8)
- FBXL17 (F-box and leucine rich repeat protein 17)

Set: 17177833-Table2
Study: PMID:17177833
Link: http://genesigdb.org/genesigdb/signaturedetail.jsp?signatureId=17177833-Table2
